Organism: Homo sapiens
Source: Harmonizome dataset CTD Gene-Chemical Interactions
Set type: chemical
Association: gene-chemical associations by manual literature curation
Measurement: association by literature curation

Genes (42):
- ARF1 (ARF GTPase 1)
- LYZ (lysozyme)
- AKT1 (AKT serine/threonine kinase 1)
- ELANE (elastase, neutrophil expressed)
- RAC1 (Rac family small GTPase 1)
- CD38 (CD38 molecule)
- RHOG (ras homolog family member G)
- CXCL8 (C-X-C motif chemokine ligand 8)
- FPR1 (formyl peptide receptor 1)
- IL6 (interleukin 6)
- TNF (tumor necrosis factor)
- VEGFA (vascular endothelial growth factor A)
- ADA (adenosine deaminase)
- PECAM1 (platelet and endothelial cell adhesion molecule 1)
- SELL (selectin L)
- ARF6 (ARF GTPase 6)
- PLD1 (phospholipase D1)
- MAPK8 (mitogen-activated protein kinase 8)
- RAC2 (Rac family small GTPase 2)
- ITGAM (integrin subunit alpha M)
- CASP3 (caspase 3)
- PTAFR (platelet activating factor receptor)
- BAX (BCL2 associated X, apoptosis regulator)
- SELP (selectin P)
- IL3 (interleukin 3)
- MAPK14 (mitogen-activated protein kinase 14)
- ITGB3 (integrin subunit beta 3)
- IL1B (interleukin 1 beta)
- ITGB2 (integrin subunit beta 2)
- TNFAIP6 (TNF alpha induced protein 6)
- PLA2G5 (phospholipase A2 group V)
- MPO (myeloperoxidase)
- FGR (FGR proto-oncogene, Src family tyrosine kinase)
- CASP9 (caspase 9)
- ITGA2B (integrin subunit alpha 2b)
- PLA2G4A (phospholipase A2 group IVA)
- MAPK1 (mitogen-activated protein kinase 1)
- PTGS2 (prostaglandin-endoperoxide synthase 2)
- GUSB (glucuronidase beta)
- CD63 (CD63 molecule)
- ALOX5 (arachidonate 5-lipoxygenase)
- MAPK3 (mitogen-activated protein kinase 3)

Gene set: N-Formylmethionine Leucyl-Phenylalanine
Link: http://ctdbase.org/detail.go?type=chem&acc=D009240
